Organism: Xenopus tropicalis
Source: Alliance of Genome Resources disease annotations
Evidence codes: IEA electronic annotation

Associated genes (2):
- aqp2 (aquaporin 2): marker via orthology, IEA based on AQP2 (Hsa)
- aqp2l (aquaporin-2): marker via orthology, IEA based on AQP2 (Hsa)

Disease: diabetic ketoacidosis
A metabolic acidosis that is characterized by the shift of acid-base status of the body toward the acid side accompanied by the accumulation of ketone bodies in body tissues and fluids, resulting from uncontrolled diabetes mellitus.
Identifier: DOID:1837
Synonyms: diabetic acidosis; diabetic ketoacidoses; diabetic ketoses; diabetic ketosis; ketosis-prone diabetes mellitus; KPD
Parent terms: is a metabolic acidosis; is a Diabetes Complications; is a Ketosis
